protein binding (part 25 of 61)
Homo sapiens, Gene Ontology annotations

Binding to a protein.

Identifier: GO:0005515
Synonyms: protein amino acid binding
Parent terms: is a binding
Child terms with annotated genes: SNARE binding (98); opsonin binding (21); complement binding (25); farnesylated protein binding (1); G-protein alpha-subunit binding (31); fibronectin binding (29); p53 binding (71); opsin binding (5); dystroglycan binding (12); signaling receptor binding (1356); calmodulin binding (123); lamin binding (17); profilin binding (12); beta-catenin binding (105); cytoskeletal protein binding (962); transcription factor binding (592); Wnt-protein binding (31); growth factor binding (128); enzyme binding (2112); protein domain specific binding (603); cytokine binding (142); clathrin binding (47); cyclin binding (32); hemoglobin binding (9); GTP-dependent protein binding (24); beta-2-microglobulin binding (11); kininogen binding (2); heat shock protein binding (133); translation initiation factor binding (33); G-protein beta-subunit binding (24); G-protein gamma-subunit binding (2); haptoglobin binding (2); ubiquitin-like protein binding (112); copper-dependent protein binding (2); GTPase activating protein binding (12); apolipoprotein binding (18); very-low-density lipoprotein particle binding (5); inhibin binding (4); nodal binding (6); co-receptor binding (13); histone binding (172); identical protein binding (2226); X11-like protein binding (1); ATP-dependent protein binding (7); SMC family protein binding (1); laminin binding (25); proteoglycan binding (40); angiostatin binding (4); phosphatidylinositol 3-kinase binding (27); insulin binding (5); insulin receptor substrate binding (13); transmembrane transporter binding (148); S100 protein binding (14); alpha-catenin binding (11); gamma-catenin binding (12); dynein light chain binding (9); dynein heavy chain binding (14); dynein intermediate chain binding (37); TRAIL binding (5); SMAD binding (79)
Aspect: molecular function
Further genes annotated only to more specific terms: 1014
Evidence codes: IDA direct assay; IMP mutant phenotype; IPI physical interaction; ISS sequence or structural similarity; TAS traceable author statement

Genes annotated directly, continued:
- FBLIM1: enables, IPI with FLNA PMID:19828450; IPI with FLNA PMID:21524097; IPI with CUTA PMID:25416956; IPI with UniProtKB:P68431 PMID:25416956; 10 more
- ARMCX1: enables, IPI with COIL PMID:25416956; IPI with ZBTB8A PMID:25416956; IPI with TFIP11 PMID:25416956; IPI with TFIP11 PMID:31515488; 4 more
- MTNR1A: enables, IPI with CALR PMID:17215244; IPI with TMEM33 PMID:17215244; IPI with RGS20 PMID:20859254; IPI with MTNR1B PMID:20859254; 33 more
- DCLK1 (doublecortin like kinase 1): enables, IPI with EFHC2 PMID:32296183; IPI with CDC23 PMID:32296183; IPI with KLHL15 PMID:33199366
- TCEAL1: enables, IPI with CCNDBP1 PMID:32296183
- TPCN1: enables, IPI with JPT2 PMID:15094197; IPI with TPCN2 (occurs in vesicle) PMID:21903581; IPI with HAX1 PMID:24188827
- PSME3: enables, IPI with UniProtKB:O93077 (occurs in host cell nucleus; occurs in host cell cytoplasm) PMID:12970408; IPI with ZCCHC10 PMID:16189514; IPI with BBS2 PMID:16189514; IPI with NCOA3 (occurs in nucleus) PMID:16439211; 61 more
- SLC66A1: enables, IPI with GJA5 PMID:32296183; IPI with GJC1 PMID:32296183; IPI with GJA8 PMID:32296183; IPI with AQP6 PMID:32296183; 6 more
- MINPP1: enables, IPI with UBQLN2 PMID:32296183
- RAD52: enables, IPI with RAD51 PMID:12750383; IPI with WRN (occurs in nucleus) PMID:12750383; IPI with ERCC4 PMID:14734547; IPI with RPA2 PMID:17765923; 13 more
- EMILIN1: enables, IPI with EMILIN2 PMID:11278945; IPI with NMI PMID:16189514; IPI with MTMR9 PMID:16189514; IPI with MTMR9 PMID:19447967; 45 more
- RNF152: enables, IPI with TSPAN12 PMID:32296183; IPI with KIR2DL3 PMID:32296183; IPI with GJA8 PMID:32296183; IPI with EBP PMID:32296183; 1 more
- BGN: enables, IPI with CCN4 PMID:11598131; IPI with PLEKHG4 PMID:32814053; IPI with JPH3 PMID:32814053; IPI with LZTS2 PMID:32814053; 2 more
- PRR23D1: enables, IPI with IQUB PMID:32296183
- DUSP29: enables, IPI with ARPC3 PMID:32296183; IPI with RNF40 PMID:32296183; IPI with STX11 PMID:32296183; IPI with TCF4 PMID:32296183; 13 more
- GUCA1C: enables, IPI with HGS PMID:32296183; IPI with PSORS1C2 PMID:32296183
- ADRB2: enables, IPI with ADRB3 PMID:15123695; IPI with ARRB2 PMID:17148612; IPI with SRC PMID:17170700; IPI with USP33 PMID:19424180; 56 more
- PATJ: enables, IPI with CRB1 PMID:11927608; IPI with PALS1 PMID:11927608; IPI with PRKCA PMID:17235357; IPI with WWC1 PMID:18596123; 436 more
- MRTFB: enables, IPI with SRF PMID:12397177; IPI with SRF PMID:14565952; IPI with MRTFA PMID:14565952
- CLHC1: enables, IPI with LMO2 PMID:25416956; IPI with SGF29 PMID:25416956; IPI with UniProtKB:Q96L14 PMID:25416956
- UBAP2L: enables, IPI with ZP3 PMID:19945174; IPI with FXR2 PMID:24981860; IPI with UniProtKB:P35226 PMID:25185265; IPI with FXR1 PMID:32296183; 7 more
- SLC34A1: enables, IPI with NHERF1 PMID:17895247; IPI with NHERF1 PMID:22506049; IPI with GRID2IP PMID:36115835; IPI with MPDZ PMID:36115835; 19 more
- BMERB1: enables, IPI with RAPGEF4 PMID:24722188; IPI with RAPGEF4 PMID:25416956; IPI with TCF12 PMID:25416956
- XCL1: enables, IPI with PF4 PMID:28381538; IPI with PF4V1 PMID:28381538; IPI with CCL5 PMID:28381538; IPI with CXCL12 PMID:28381538; 2 more
- HLA-DRB5: enables, IPI with CHEK1 PMID:28514442; IPI with CHEK1 PMID:33961781
- PRCP: enables, IPI with GPR37L1 PMID:20517885
- VPS29: enables, IPI with VPS26A PMID:11102511; IPI with VPS35 PMID:11102511; IPI with VPS26A PMID:16732284; IPI with VPS26A PMID:17891154; 65 more
- GDAP2: enables, IPI with CEP76 PMID:25416956
- NANOS2: enables, IPI with CNOT1 PMID:24736845; IPI with CNOT3 PMID:24736845; IPI with CCNDBP1 PMID:25416956; IPI with MAGEA12 PMID:25416956; 4 more
- SLC19A1: enables, IPI with KRT26 PMID:32296183
- KCNMA1: enables, IPI with KCNMB4 PMID:10692449; IPI with GGT1 PMID:15528406; IPI with HMOX2 PMID:15528406; IPI with CAV2 PMID:15703204; 8 more
- GLYAT: enables, IPI with KRTAP10-8 PMID:25416956; IPI with NOTCH2NLA PMID:25416956; IPI with NOTCH2NLC PMID:32296183
- NAALAD2: enables, IPI with SMIM1 PMID:32296183; IPI with RHBDD2 PMID:32296183; IPI with CIDEB PMID:32296183; IPI with WFS1 PMID:32814053
- RFC1: enables, IPI with RFC2 (occurs in DNA replication factor C complex) PMID:15655353; IPI with SMC1A PMID:16438930; IPI with RFC2 (occurs in DNA replication factor C complex) PMID:9488738
- PIK3CG: enables, IPI with UniProtKB:O02696 (occurs in cytosol) PMID:12507995; IPI with PDE3B PMID:21393242; IPI with UniProtKB:P68404-2 PMID:23824069; IPI with UniProtKB:Q3U6Q4 PMID:23824069; 3 more
- LAMB2: enables, IPI with TSR2 PMID:32296183
- ASIC2 (acid sensing ion channel subunit 2): enables, IPI with PICK1 PMID:11802773
- CTDSPL2: enables, IPI with PDIK1L PMID:28514442; IPI with FOXO3 PMID:28851713; IPI with FOXO1 PMID:28851713; IPI with PDIK1L PMID:32296183; 3 more
- LSM7: enables, IPI with TACC1 PMID:12165861; IPI with TACC1 PMID:14603251; IPI with LSM2 PMID:14667819; IPI with LSM8 PMID:15231747; 38 more
- ATG14: enables, IPI with BECN1 PMID:19050071; IPI with PIK3C3 PMID:19050071; IPI with BECN1 PMID:19270696; IPI with PIK3C3 PMID:19270696; 34 more
- NELL2: enables, IPI with GFI1B PMID:16713569; IPI with HOXA1 PMID:21653829; IPI with NUFIP2 PMID:21653829; IPI with SHANK3 PMID:21653829; 6 more
- CCDC102B: enables, IPI with EXOC5 PMID:25416956; IPI with SDCBP PMID:25416956; IPI with MOS PMID:25416956; IPI with TRIM27 PMID:25416956; 126 more
- AAR2: enables, IPI with EAPP PMID:16189514; IPI with EAPP PMID:28514442; IPI with EAPP PMID:33961781; IPI with TSSC4 PMID:34131137
- OPCML: enables, IPI with KRTAP10-8 PMID:32296183; IPI with KRTAP5-2 PMID:32296183; IPI with NUP93 PMID:32296183
- MSL1 (MSL complex subunit 1): enables, IPI with MSL2 PMID:16227571; IPI with MSL2 PMID:28514442; IPI with MSL3 PMID:30224647; IPI with KAT8 PMID:30224647; 1 more
- AQP4 (aquaporin 4): enables, IPI with CREB3 PMID:25910212; IPI with WLS PMID:28734904; IPI with WLS PMID:31286866; IPI with GJA8 PMID:32296183; 1 more
- NUSAP1: enables, IPI with CEP70 PMID:25416956; IPI with ANXA2 PMID:39212774
- CXCR2: enables, IPI with CD74 PMID:17435771; IPI with IQGAP1 (occurs in ruffle membrane; occurs in plasma membrane) PMID:21876773; IPI with CXCL8 PMID:22904195; IPI with CXCL8 PMID:23597562; 15 more
- KAT8: enables, IPI with RUNX1 PMID:11742995; IPI with RUNX2 PMID:11965546; IPI with TP53 PMID:15960975; IPI with KMT2A PMID:15960975; 5 more
- GAS2L1 (growth arrest specific 2 like 1): enables, IPI with UniProtKB:Q61166 PMID:24706950; IPI with GPSM2 PMID:32296183
- PODN: enables, IPI with DNAAF11 PMID:32296183
- VPS13A: enables, IPI with NCK1 PMID:17474147; IPI with RAB7A PMID:30709847; IPI with VAPB PMID:30741634; IPI with VAPA PMID:30741634
- KIF25-AS1: enables, IPI with KRTAP3-2 PMID:25416956
- COL26A1 (collagen type XXVI alpha 1 chain): enables, IPI with STX11 PMID:32814053; IPI with STAM2 PMID:32814053; IPI with MT2A PMID:32814053; IPI with APP PMID:32814053; 27 more
- PNMA1: enables, IPI with PRKCI PMID:14676191; IPI with PARD3 PMID:14676191; IPI with MARK4 PMID:14676191; IPI with PARD6B PMID:14676191; 193 more
- SYCE1: enables, IPI with CYTH3 PMID:25416956; IPI with TPM3 PMID:25416956; IPI with TPM1 PMID:25416956; IPI with ALOX5 PMID:25416956; 57 more
- CABCOCO1: enables, IPI with KLF11 PMID:32814053; IPI with HTT PMID:32814053
- CCT5: enables, IPI with PACRG PMID:14532270; IPI with TP53 PMID:16169070; IPI with ZNRD2 PMID:16189514; IPI with TP53 PMID:22653443; 45 more
- POLE4: enables, IPI with POLE3 PMID:10801849; IPI with UniProtKB:Q9Q2G4 PMID:22190034; IPI with NFYB PMID:25416956; IPI with NFYB PMID:32296183; 3 more
- ATP5ME: enables, IPI with FOS PMID:20195357; IPI with SPG21 PMID:32296183; IPI with CIDEB PMID:32296183; IPI with FOS PMID:38884001
- RAPGEF2: enables, IPI with MAGI2 PMID:10548487; IPI with HRAS PMID:10608844; IPI with RAP1A PMID:10608844; IPI with MAGI1 PMID:11168587; 30 more
- LARP1B: enables, IPI with KIF2A PMID:25416956; IPI with TRIM69 PMID:25416956; IPI with RABIF PMID:32296183; IPI with MRPL28 PMID:32296183; 4 more
- YIPF2: enables, IPI with YIPF6 PMID:16189514; IPI with YIPF6 PMID:25416956; IPI with RNF185 PMID:25416956; IPI with RNF5 PMID:25416956; 24 more
- RPGR: enables, IPI with RPGRIP1L PMID:19430481; IPI with RAB8A PMID:20631154; IPI with NPHP1 PMID:20664800; IPI with NPHP4 PMID:20664800; 17 more
- SPANXC: enables, IPI with SETBP1 PMID:25416956; IPI with HTT PMID:32814053
- LCE1C: enables, IPI with CYSRT1 PMID:32296183; IPI with VWC2L PMID:32296183; IPI with LCE2B PMID:32296183; IPI with PLA2G10 PMID:32296183; 62 more
- VASH2: enables, IPI with SVBP PMID:29146869; IPI with SVBP PMID:31235911
- INA: enables, IPI with MIPEP PMID:28514442; IPI with APP PMID:32814053; IPI with SNCA PMID:32814053; IPI with MIPEP PMID:33961781; 3 more
- TMEM130: enables, IPI with TSPAN2 PMID:32296183; IPI with SLC2A5 PMID:32296183; IPI with PIGF PMID:32296183; IPI with GRM2 PMID:32296183; 6 more
- PIK3C2B: enables, IPI with EGFR PMID:10805725; IPI with ERBB2 PMID:10805725; IPI with GRB2 PMID:11533253; IPI with YWHAZ PMID:15161933; 17 more
- PRKCD (protein kinase C delta): enables, IPI with FYN PMID:10383400; IPI with RIPK4 PMID:10948194; IPI with RAD9A PMID:12628935; IPI with PLSCR3 PMID:12649167; 19 more
- WDR4: enables, IPI with METTL1 PMID:15861136; IPI with METTL1 PMID:16189514; IPI with RABGGTB PMID:25416956; IPI with SIRAL2 PMID:25416956; 9 more
- LIN28B: enables, IPI with TUT4 PMID:19703396
- IGFBP2: enables, IPI with INO80B (occurs in nucleus; occurs in cytoplasm) PMID:19095771
- SH3BP5L: enables, IPI with YWHAZ PMID:15161933; IPI with YWHAZ PMID:28514442; IPI with RAB11B PMID:28514442; IPI with SUOX PMID:32296183; 11 more
- KRT23: enables, IPI with RUNX1T1 PMID:32296183
- PUM2: enables, IPI with DAZ1 PMID:12511597; IPI with BOLL PMID:15806553; IPI with SNAPIN PMID:19168546; IPI with NANOS1 PMID:19168546; 4 more
- IGSF5: enables, IPI with GRID2IP PMID:36115835; IPI with MPDZ PMID:36115835; IPI with DLG4 PMID:36115835; IPI with TJP1 PMID:36115835; 14 more
- TRIM43: enables, IPI with ENOX1 PMID:25416956; IPI with GRB7 PMID:32296183; IPI with ENOX1 PMID:32296183; IPI with TGFBR2 PMID:32814053; 1 more
- DNAL1: enables, IPI with ZMYND10 PMID:29601588; IPI with LRRC40 PMID:32296183
- TMEM186: enables, IPI with MT-ND3 PMID:32320651; IPI with ECSIT, COA1, ACAD9, NDUFAF1 PMID:32320651; IPI with ECSIT, ACAD9, NDUFAF1 PMID:32320651; IPI with GFAP PMID:32814053; 4 more
- PHPT1: enables, IPI with ATXN1 PMID:16713569; IPI with KCNN4 PMID:18796614; IPI with ATXN1 PMID:32814053
- C1QB (complement C1q B chain): enables, IPI with C1QA PMID:12960167; IPI with C1QA PMID:21054788; IPI with C1QBP (occurs in cell surface) PMID:28018340; IPI with C1QA PMID:28325905; 2 more
- ANXA10: enables, IPI with EDC3 PMID:21516116; IPI with EDC3 PMID:25416956; IPI with EDC3 PMID:29892012; IPI with EDC3 PMID:31515488; 2 more
- B4GALT4: enables, IPI with SLC35A2 PMID:32827291
- TTLL6: enables, IPI with CEP41 PMID:22246503
- C11orf98: enables, IPI with NPM1 PMID:28589727; IPI with NUCLEOLIN PMID:28589727; IPI with CDCA5 PMID:41261216
- CAPN6: enables, IPI with ZBTB14 PMID:32296183; IPI with GRID2IP PMID:36115835; IPI with MPDZ PMID:36115835; IPI with DLG4 PMID:36115835; 16 more
- PNPLA5: enables, IPI with APPBP2 PMID:32296183
- WWP1: enables, IPI with CPSF6 PMID:16189514; IPI with CPSF6 PMID:19447967; IPI with SPART PMID:19580544; IPI with SMAD3 PMID:25416956; 20 more
- TMEM14A: enables, IPI with LXN PMID:25416956; IPI with NEMP1 PMID:32296183; IPI with KCNK5 PMID:32296183; IPI with MUC1 PMID:32296183; 21 more
- ABT1: enables, IPI with IGHMBP2 PMID:19299493; IPI with EMD PMID:25416956; IPI with FAM9B PMID:25416956; IPI with SYNE4 PMID:25416956; 14 more
- SLC17A9: enables, IPI with SCAND1 PMID:32296183; IPI with MTERF3 PMID:32296183; IPI with TARS2 PMID:32296183; IPI with SMG9 PMID:32296183; 2 more
- PRDX4 (peroxiredoxin 4): enables, IPI with TBXA2R PMID:17644091; IPI with P4HB PMID:21057456; IPI with PDIA3 PMID:21057456; IPI with PDIA6 PMID:21057456; 6 more
- PIK3C3: enables, IPI with RAB7A PMID:14617358; IPI with NCKAP1L PMID:16417406; IPI with BECN1 PMID:19050071; IPI with ATG14 PMID:19050071; 58 more
- MTCH1: enables, IPI with PSEN1 PMID:10551805; IPI with MUL1 PMID:40105103
- CLDND1 (claudin domain containing 1): enables, IPI with CXCR1 PMID:32296183; IPI with GPR61 PMID:32296183; IPI with ZDHHC4 PMID:32296183
- ADAP1: enables, IPI with PRKCA PMID:12893243; IPI with PRKCI PMID:12893243; IPI with PRKCZ PMID:12893243; IPI with PRKD1 PMID:12893243; 5 more
- ZNF750: enables, IPI with CTBP2 PMID:25416956
- LIX1: enables, IPI with EMSY PMID:32296183; IPI with TSACC PMID:32296183; IPI with FAM110A PMID:32296183; IPI with JPH3 PMID:32814053
- SERPINE1: enables, IPI with VTN PMID:12808446; IPI with ORM1 PMID:16272158; IPI with PLAU PMID:22449964; IPI with SGTA PMID:25416956; 13 more
- MAPK8IP3: enables, IPI with LDLRAP1 PMID:27107012; IPI with RAD51D PMID:32296183; IPI with KLC1 PMID:32296183; IPI with LDLRAP1 PMID:32296183; 3 more
- ATP5F1D: enables, IPI with ATP5F1E PMID:28514442; IPI with NOTCH2NLC PMID:32296183; IPI with ATP5F1E PMID:32296183; IPI with KRTAP10-8 PMID:32296183; 5 more
- BRCC3: enables, IPI with BABAM2 PMID:14636569; IPI with ABRAXAS1 PMID:18077395; IPI with UIMC1 PMID:18077395; IPI with UIMC1 PMID:19202061; 11 more
- ARMCX5: enables, IPI with APPBP2 PMID:25416956; IPI with APPBP2 PMID:32296183; IPI with HTT PMID:32814053
- PPP2R1A: enables, IPI with PPP5C PMID:11504734; IPI with RELA PMID:11591705; IPI with GNA12 PMID:15525651; IPI with PPP2R2A PMID:15761952; 135 more
- LAT2: enables, IPI with GRB2 PMID:14722116
- GDNF: enables, IPI with RET PMID:21994944; IPI with SORL1 PMID:21994944; IPI with SORL1 (occurs in intracellular vesicle) PMID:23333276; IPI with AGTRAP PMID:25416956; 3 more
- ZNF830: enables, IPI with AQR PMID:22365833; IPI with IK PMID:22365833; IPI with PPIL2 PMID:22365833; IPI with SF3B2 PMID:22365833; 9 more
- YJU2B: enables, IPI with ZNF24 PMID:16189514; IPI with ZNF165 PMID:16189514; IPI with ZNF572 PMID:25416956; IPI with ZNF24 PMID:31515488; 20 more
- U2SURP: enables, IPI with ERBB4 PMID:20858735; IPI with RBM5 PMID:22365833; IPI with RBM10 PMID:22365833; IPI with RBM17 PMID:22365833; 5 more
- VAMP2: enables, IPI with STX1A PMID:10481273; IPI with PRKD3 (occurs in cytoplasmic vesicle; occurs in plasma membrane) PMID:17196367; IPI with PRKCI PMID:17313651; IPI with PRKCZ PMID:17313651; 38 more
- USP12: enables, IPI with WDR48 PMID:19075014; IPI with WDR20 PMID:19615732; IPI with WDR20 PMID:20147737; IPI with PHLPP1 PMID:24145035; 10 more
- ZCCHC17: enables, IPI with SDCBP2 PMID:16189514; IPI with SDCBP2 PMID:21516116; IPI with JMJD6 PMID:23455924; IPI with SDCBP PMID:25416956; 16 more
- LRRC3B: enables, IPI with CD37 PMID:32296183; IPI with EMP1 PMID:32296183; IPI with MS4A13 PMID:32296183; IPI with TMEM220 PMID:32296183; 2 more
- VPS4A: enables, IPI with CHMP1A PMID:11559748; IPI with VPS4B PMID:11563910; IPI with CHMP2A PMID:14505570; IPI with CHMP1B PMID:14505570; 36 more
- SIGLEC5: enables, IPI with TRIP13 PMID:16189514; IPI with TLR4 PMID:25187624; IPI with VAC14 PMID:25416956; IPI with TRIP13 PMID:25416956; 5 more
- CD200: enables, IPI with CD200R1 PMID:21982860; IPI with CD200R1 PMID:32822567; IPI with CD200R1 PMID:35922511
- BACH2: enables, IPI with MAFG PMID:23661758; IPI with BATF3 PMID:23661758; IPI with MAFF PMID:23661758; IPI with TULP3 PMID:28514442; 53 more
- CRELD2: enables, IPI with CHRNA4 PMID:16238698; IPI with CDKN2A PMID:21988832; IPI with UniProtKB:A0A6Q8PF08 PMID:32814053; IPI with CDH1 PMID:32814053; 7 more
- PIDD1: enables, IPI with CAPN2 PMID:39532532; IPI with CRADD PMID:15073321; IPI with MDFI PMID:16189514; IPI with CRADD PMID:16652156; 6 more
- WNT7B (Wnt family member 7B): enables, IPI with UniProtKB:Q9Z0J1 PMID:30026314
- LATS2: enables, IPI with AJUBA PMID:16413547; IPI with YAP1 PMID:18158288; IPI with MOB1B PMID:19739119; IPI with MOB1A PMID:19739119; 17 more
- SCN5A (sodium voltage-gated channel alpha subunit 5): enables, IPI with ANK3 PMID:15579534; IPI with UniProtKB:P68510 PMID:16728661; IPI with YWHAH PMID:16728661; IPI with PTPN3 PMID:16930557; 32 more
- TRPV6: enables, IPI with PTPN1 PMID:15894168; IPI with PTPN1 PMID:17197020; IPI with TCAF1 PMID:25559186; IPI with GRID2IP PMID:36115835; 19 more
- IFNA21: enables, IPI with FAM228A PMID:28514442; IPI with ATP11B PMID:28514442; IPI with FAM228A PMID:33961781; IPI with ATP11B PMID:33961781
- UFM1: enables, IPI with UBA5 PMID:20562859; IPI with UniProtKB:Q8VE47 PMID:21304510; IPI with UBA5 PMID:26496610; IPI with UBA5 PMID:26872069; 12 more
- SARS1: enables, IPI with SARS1 PMID:26433229; IPI with METTL15 PMID:32814053; IPI with SOCS6 PMID:32814053; IPI with PER1 PMID:32814053; 22 more
- DNAH9: enables, IPI with ODAD1 PMID:30471718
- KCNQ1: enables, IPI with KCNE5 PMID:12324418; IPI with KCNE1 PMID:19521339; IPI with KCNE4 PMID:19687231; IPI with KCNE1, KCNE4, KCNE5, KCNE3 PMID:20533308; 5 more
- BTF3L4 (basic transcription factor 3 like 4): enables, IPI with TXLNA PMID:25416956; IPI with TXLNB PMID:25416956; IPI with TXLNA PMID:32296183; IPI with SMYD2 PMID:32296183; 1 more
- ARHGEF16: enables, IPI with YWHAZ PMID:15161933; IPI with SFN PMID:15778465; IPI with ELMO2 PMID:20679435; IPI with TFG PMID:25416956; 52 more
- RNF4: enables, IPI with PATZ1 PMID:10713105; IPI with TRPS1 PMID:12885770; IPI with CENPI PMID:20212317; IPI with PRDM1 PMID:28842558; 91 more
- POLR3K: enables, IPI with SDCBP PMID:32296183; IPI with CENPP PMID:32296183; IPI with TRIM69 PMID:32296183
- HDAC6: enables, IPI with BRMS1 PMID:16919237; IPI with AURKA PMID:17604723; IPI with DDIT3 PMID:17872950; IPI with CTNNB1 PMID:18356165; 31 more
- EME2: enables, IPI with MUS81 PMID:17289582
- MYH1 (myosin heavy chain 1): enables, IPI with KRT13 PMID:25416956; IPI with CCDC125 PMID:32296183; IPI with SLC26A5 PMID:39482536
- LHFPL5: enables, IPI with KASH5 PMID:25416956; IPI with GGT7 PMID:25416956; IPI with CREB3 PMID:25910212; IPI with KASH5 PMID:25910212; 125 more
- DUSP16: enables, IPI with MAPK14 PMID:20936779; IPI with MAPK9 PMID:27880917; IPI with MAPK14 PMID:27880917; IPI with MAPK8 PMID:32296183; 6 more
- MCFD2 (multiple coagulation factor deficiency 2, ER cargo receptor complex subunit): enables, IPI with UniProtKB:Q9TU32 PMID:12717434; IPI with LMAN1 PMID:16304051; IPI with LMAN1 PMID:17971482; IPI with LMAN1 PMID:19787799; 14 more
- FAM131B: enables, IPI with TINF2 PMID:21044950
- DPH2: enables, IPI with IL17A PMID:25416956; IPI with FARS2 PMID:32296183; IPI with MAGOH PMID:32296183; IPI with TNK2 PMID:32296183; 3 more
- PCDHGA9: enables, IPI with UBQLN2 PMID:32296183; IPI with PCDHGA3 PMID:33961781
- PIP4P2: enables, IPI with TNF PMID:32296183; IPI with SLC10A6 PMID:32296183; IPI with ZFYVE27 PMID:32296183; IPI with NEDD4 PMID:33961781; 1 more
- GATA6: enables, IPI with UniProtKB:Q9DBX7 PMID:16199874; IPI with UniProtKB:Q9QUS4 PMID:16199874; IPI with UniProtKB:Q9WV93 PMID:16199874
- AP2M1: enables, IPI with ATP6V1H PMID:12032142; IPI with FXR2 PMID:16189514; IPI with AP2B1 (occurs in nucleus) PMID:16189514; IPI with RUNDC3A PMID:16189514; 56 more
- SKIL: enables, IPI with UniProtKB:Q60974 PMID:10049357; IPI with SMAD4 PMID:15231748; IPI with SMAD2 PMID:15231748; IPI with VPS28 PMID:21516116; 24 more
- SH2B1: enables, IPI with EGFR PMID:16273093; IPI with UniProtKB:P42227 PMID:24396070; IPI with EGFR PMID:24658140; IPI with EGFR PMID:31585087; 3 more
- TNFAIP3: enables, IPI with TRAF6 PMID:11463333; IPI with TICAM1 PMID:15142865; IPI with TNIP2 PMID:15169888; IPI with RNF11 PMID:15231748; 45 more
- SLC4A7: enables, IPI with CA2 PMID:14736710; IPI with SCRIB PMID:30126976; IPI with CIAO1 PMID:32296183; IPI with KRTAP4-5 PMID:32296183; 24 more
- IPO8 (importin 8): enables, IPI with SMAD3 PMID:17785517; IPI with SMAD1 PMID:17785517; IPI with AGO2 PMID:17932509; IPI with AGO3 (occurs in P-body) PMID:19167051; 13 more
- AP2B1: enables, IPI with UniProtKB:P18484, UniProtKB:P62743, UniProtKB:P84092 PMID:12086608; IPI with LDLRAP1 PMID:12221107; IPI with HIP1 PMID:15533940; IPI with MEA1 PMID:16189514; 85 more
- TRIM40: enables, IPI with IKBKB PMID:21474709; IPI with CHUK PMID:21474709; IPI with NEDD8 PMID:21474709; IPI with IKBKG PMID:21474709
- DIRAS1: enables, IPI with RAP1GDS1 PMID:32296183; IPI with UniProtKB:Q05BL1 PMID:32296183; IPI with PPP1R13B PMID:32296183; IPI with UNC13B PMID:33961781; 1 more
- MTCL1: enables, IPI with MARK2 PMID:23902687; IPI with CLASP2 PMID:33587225; IPI with CLASP1 PMID:33587225
- NDUFA8: enables, IPI with NDUFS3 PMID:21310150; IPI with NDUFS3 PMID:27499296; IPI with UniProtKB:G5E9A7 PMID:32814053; IPI with SPRED1 PMID:32814053
- MYD88: enables, IPI with FADD PMID:10880445; IPI with TIRAP PMID:11544529; IPI with IRAK4 PMID:12860405; IPI with TLR4 PMID:15728506; 50 more
- KRT6B: enables, IPI with KRT19 PMID:16189514; IPI with KRT15 PMID:16189514; IPI with KRT13 PMID:25416956; IPI with NDC80 PMID:25416956; 27 more
- IKBKG: enables, IPI with UniProtKB:Q9YJN5 PMID:11113112; IPI with COPS3 PMID:11418127; IPI with CARD8 PMID:11551959; IPI with CHUK PMID:12486103; 176 more
- LRTM1: enables, IPI with MAL PMID:32296183
- GTF2A2: enables, IPI with GTF2A1 PMID:25416956; IPI with GTF2A1 PMID:28514442; IPI with TBP PMID:30442764; IPI with GTF2A1 PMID:31515488; 8 more
- LGALSL: enables, IPI with TINF2 PMID:21044950; IPI with MAD1L1 PMID:25416956; IPI with LHX2 PMID:32296183; IPI with DDIT4L PMID:32296183; 1 more
- MAP3K1: enables, IPI with MAP4K2 PMID:11784851; IPI with DCAF7 PMID:14743216; IPI with BRAF PMID:16810323; IPI with BRAF PMID:16888650; 3 more
- DNAL4: enables, IPI with FHL5 PMID:16189514; IPI with DYNLL2 PMID:16189514; IPI with FHL5 PMID:21516116; IPI with GNA14 PMID:25416956; 19 more
- NREP: enables, IPI with EIF6 (occurs in cytoplasm) PMID:22365962
- PRR3: enables, IPI with RBMY1A1 PMID:25416956; IPI with PSMA3 PMID:25416956; IPI with RBMX PMID:25416956; IPI with HNRNPK PMID:25416956; 29 more
- SEC14L1: enables, IPI with UniProtKB:O35304 PMID:17092608; IPI with UniProtKB:Q9JMD7 PMID:17092608; IPI with CEP70 PMID:32296183
- PNN: enables, IPI with SF3A2 PMID:17332742; IPI with SNW1 (occurs in nucleus) PMID:18794151; IPI with SNW1 (occurs in nucleus) PMID:20467437; IPI with CSNK2A1 PMID:22113938; 11 more
- RPS2 (ribosomal protein S2): enables, IPI with LRRK2 PMID:24725412; IPI with UniProtKB:P19712-PRO_0000038050 PMID:24965446; IPI with PRMT3 PMID:24981860; IPI with PRMT3 PMID:25737013; 11 more
- SLC66A1LP (solute carrier family 66 member 1 like, pseudogene): enables, IPI with UniProtKB:Q6FHY5 PMID:32296183
- ATP5IF1: enables, IPI with ATP5F1B (occurs in nucleus) PMID:28514442; IPI with ATP5F1B (occurs in nucleus) PMID:30021884; IPI with KIF9 PMID:32296183; IPI with PICK1 PMID:32296183; 21 more
- WSB2: enables, IPI with PFDN5 PMID:25036637; IPI with PFDN2 PMID:25036637; IPI with PFDN2 PMID:33961781; IPI with PFDN5 PMID:40205054
- SHLD1: enables, IPI with SHLD2 PMID:29656893; IPI with QARS1 PMID:32296183; IPI with UniProtKB:A0A6Q8PF08 PMID:32814053; IPI with UniProtKB:G5E9A7 PMID:32814053; 7 more
- RHOC: enables, IPI with ARHGAP1 PMID:16189514; IPI with DIAPH1 PMID:18218625; IPI with DAAM1 PMID:18218625; IPI with PKN2 PMID:20974804; 7 more
- KRTAP2-3: enables, IPI with KRTAP10-5 PMID:25416956; IPI with RPS28 PMID:25416956; IPI with ADAMTSL3 PMID:25416956; IPI with CBX2 PMID:25416956; 5 more
- KISS1: enables, IPI with KISS1R PMID:11387329; IPI with UBQLN2 PMID:32296183
- YAF2: enables, IPI with MYCN PMID:11593398; IPI with MYC PMID:12706874; IPI with RING1 PMID:21516116; IPI with RING1 PMID:24981860; 30 more
- POLR3C: enables, IPI with PKP2 PMID:11416169; IPI with POLR3G PMID:20154270; IPI with POLR3GL PMID:20154270; IPI with POLR3G PMID:21358628; 48 more
- TPSG1: enables, IPI with HPCAL1 PMID:32296183; IPI with NCALD PMID:32296183
- FKBP15 (FKBP prolyl isomerase family member 15): enables, IPI with UniProtKB:Q9EQH3 PMID:20923837; IPI with UniProtKB:Q9QZ88 PMID:20923837; IPI with WASHC2C PMID:22070227; IPI with UniProtKB:Q8K0F1 PMID:29084197
- STRAP: enables, IPI with SNRPB PMID:15848170; IPI with SNRPD2 PMID:15848170; IPI with GEMIN6 PMID:15848170; IPI with GEMIN7 PMID:15848170; 14 more
- PRELID1: enables, IPI with OPA1 PMID:21364629; IPI with AIFM1 PMID:21364629; IPI with TRIAP1 PMID:23931759
- TMIGD2: enables, IPI with HHLA2 PMID:23784006; IPI with HHLA2 PMID:32822567
- PFDN6: enables, IPI with MAGEB4 PMID:32296183; IPI with MBD3 PMID:32296183; IPI with CEBPG PMID:32296183; IPI with AIMP2 PMID:32296183; 6 more
- TSHZ2: enables, IPI with PYCARD PMID:24407287; IPI with CCDC88B PMID:32296183; IPI with GIGYF1 PMID:32296183; IPI with SPTA1 PMID:32296183; 16 more
- IL1R2: enables, IPI with IL1A PMID:16971486; IPI with IL1RN PMID:1830582; IPI with IL1A PMID:25241761
- TBC1D14: enables, IPI with ULK1 (occurs in autophagosome) PMID:22613832; IPI with RAB11B PMID:22613832; IPI with NXF1 PMID:32296183
- STX10: enables, IPI with VPS52 PMID:15878329; IPI with VPS51 PMID:23932592; IPI with STX4 PMID:32296183; IPI with STX1A PMID:32296183; 3 more
- TGDS: enables, IPI with HTT PMID:32814053
- SLC16A5: enables, IPI with EFEMP2 PMID:32296183; IPI with HSPB8 PMID:32296183
- PMVK: enables, IPI with ZNF177 PMID:32296183; IPI with DDIT4L PMID:32296183
- CITED2: enables, IPI with TFAP2A PMID:11694877; IPI with TFAP2B PMID:11694877; IPI with TFAP2C PMID:11694877; IPI with TFAP2A PMID:12586840; 12 more
- PRR14: enables, IPI with CBX5 PMID:16189514; IPI with CBX5 PMID:20562864; IPI with CBX5 PMID:27705803; IPI with CBX3 PMID:27705803; 6 more
- JOSD2: enables, IPI with AHCYL1 PMID:28514442; IPI with MCEMP1 PMID:28514442; IPI with SPRR3 PMID:28514442; IPI with AHCYL1 PMID:32296183; 11 more
- GCHFR: enables, IPI with GCH1 PMID:16696853; IPI with GCH1 PMID:9092499
- LRRC56: enables, IPI with IFT88 PMID:30388400; IPI with HSF2BP PMID:32296183; IPI with HIP1 PMID:32814053; IPI with LAMP2 PMID:32814053; 4 more
- TPRG1: enables, IPI with EBAG9 PMID:32296183; IPI with APOC1 PMID:32296183; IPI with APOC4 PMID:32296183; IPI with AQP6 PMID:32296183; 13 more
- PACSIN2: enables, IPI with PACSIN1 PMID:16189514; IPI with FASLG PMID:16318909; IPI with DNM2 PMID:16551695; IPI with PACSIN1 PMID:20936779; 23 more
- PTHLH: enables, IPI with PTH1R PMID:19674967
- SF3A2: enables, IPI with DHX15 PMID:17332742; IPI with SART1 PMID:17332742; IPI with PRPF3 PMID:17332742; IPI with PLRG1 PMID:17332742; 103 more
- MCEMP1 (mast cell expressed membrane protein 1): enables, IPI with JOSD2 PMID:28514442; IPI with PRAF2 PMID:32296183; IPI with CNIH1 PMID:32296183; IPI with ASGR1 PMID:32296183; 8 more
- DEFA5: enables, IPI with UniProtKB:Q6FHY5 PMID:32296183; IPI with ACE2 PMID:32437749
- GNAQ: enables, IPI with PECAM1 PMID:18672896; IPI with KISS1R PMID:18772143; IPI with RARA (occurs in membrane raft) PMID:22056876; IPI with UniProtKB:Q8R455 PMID:22750945; 4 more
- HSPG2: enables, IPI with COL13A1 PMID:11956183; IPI with ECM1 PMID:12604605; IPI with COLQ PMID:14702351; IPI with FLT1 PMID:21596751; 2 more
- MMP25: enables, IPI with UniProtKB:Q6FHY5 PMID:32296183
- GADD45GIP1: enables, IPI with GADD45G PMID:12716909; IPI with UniProtKB:P22339 PMID:12716909; IPI with GADD45A PMID:12716909; IPI with STAT3 PMID:18200042; 54 more
- S100A14: enables, IPI with S100A16 PMID:16189514; IPI with MAGEA6 PMID:25416956; IPI with S100A16 PMID:25416956; IPI with S100A16 PMID:32296183; 1 more
- DRC12: enables, IPI with DDIT3 PMID:25416956; IPI with NUP62 PMID:25416956; IPI with CDR2 PMID:25416956; IPI with NECAB2 PMID:25416956; 16 more
- NDRG2: enables, IPI with ESR1 PMID:21217774; IPI with RABAC1 PMID:23068607
- SIAH3: enables, IPI with KRTAP6-2 PMID:32296183
- TFAM: enables, IPI with TFB1M PMID:12897151; IPI with ARL6IP1 PMID:25416956; IPI with AGTRAP PMID:25416956; IPI with POLRMT, FOXO3, SIRT3 (part of cellular response to glucose starvation) PMID:29445193; 7 more
- SYNGR1: enables, IPI with FATE1 PMID:25416956; IPI with CREB3 PMID:25910212; IPI with FATE1 PMID:25910212; IPI with HAS3 PMID:32296183; 26 more
- RTN3: enables, IPI with BACE1 PMID:15286784; IPI with PTPN9 PMID:16189514; IPI with RTN4 PMID:16189514; IPI with CERT1 PMID:16189514; 25 more
- GGA1: enables, IPI with IGF2R PMID:11387475; IPI with IGF2R PMID:11390366; IPI with SORT1 PMID:11390366; IPI with SORL1 PMID:11821067; 43 more
- RTF2: enables, IPI with DDI2 PMID:29290612; IPI with FLNC PMID:33961781
- ESRP2: enables, IPI with HSPA8 (occurs in nucleus) PMID:30021884; IPI with HSPA8 (occurs in nucleus) PMID:33961781; IPI with UniProtKB:A0A8I6G705 PMID:37548402
- HSPBAP1: enables, IPI with SDE2 PMID:24981860; IPI with ARHGEF5 PMID:25416956; IPI with NUTM1 PMID:25416956; IPI with NCALD PMID:28514442; 12 more
- PCBP3 (poly(rC) binding protein 3): enables, IPI with RBM47 PMID:32296183; IPI with SNRPA PMID:32296183; IPI with MATR3 PMID:32296183; IPI with RNF4 PMID:32296183; 4 more
- STX12: enables, IPI with BLOC1S6 PMID:12191018; IPI with ABCA1 PMID:15469992; IPI with ABCA1 (occurs in membrane raft; occurs in phagocytic vesicle; occurs in plasma membrane) PMID:15469992; IPI with UniProtKB:Q08DU8 PMID:19546860; 48 more
- GPAA1: enables, IPI with PIGK PMID:10793132; IPI with PIGK PMID:11483512; IPI with PIGT PMID:11483512; IPI with PIGK PMID:12802054; 14 more
- NOX5: enables, IPI with UniProtKB:P62157 PMID:17346712
- RPS23: enables, IPI with DCC PMID:20434207; IPI with RPL5 PMID:20434207; IPI with LRRK2 PMID:24725412; IPI with UniProtKB:P19712-PRO_0000038050 PMID:24965446; 2 more
- ZSWIM7: enables, IPI with SWSAP1 PMID:21965664; IPI with SWSAP1 PMID:28514442; IPI with SPIDR PMID:31665741; IPI with SWSAP1 PMID:31665741; 4 more
- CDC45: enables, IPI with POLA1 PMID:10518787; IPI with CDKN1A PMID:15232106; IPI with TOPBP1 PMID:17887956; IPI with MCM2 PMID:19805216; 14 more
- KRT20: enables, IPI with VIM PMID:16189514; IPI with KRT15 PMID:16189514; IPI with BBLN PMID:16189514; IPI with ABI2 PMID:16189514; 48 more
- PGLYRP3: enables, IPI with DHTKD1 PMID:28514442; IPI with KRT34 PMID:32296183; IPI with FAM209A PMID:32296183; IPI with HSD17B14 PMID:32296183; 11 more
- NONO: enables, IPI with PARK7 (occurs in neuroblast (sensu Vertebrata)) PMID:15790595; IPI with PSPC1 (occurs in nucleus) PMID:16148043; IPI with PSPC1 (occurs in nucleus) PMID:16169070; IPI with PIN1 PMID:16189514; 31 more
- CREB3: enables, IPI with HCFC1 PMID:10629049; IPI with UniProtKB:P29846 PMID:10675342; IPI with HCFC1 PMID:10871379; IPI with CCR1 PMID:15001559; 63 more
- STAT5B: enables, IPI with NAAA PMID:21106534; IPI with DNAJA3 PMID:21106534; IPI with ABL1 PMID:31175292; IPI with UniProtKB:I6L957 PMID:32296183; 15 more
- CIMAP1A: enables, IPI with ZP3 PMID:23355646; IPI with ZP4 PMID:23355646; IPI with DYNLL1 PMID:32296183; IPI with HOGA1 PMID:32296183
- TCN2: enables, IPI with CD320 PMID:27411955
- CC2D1B: enables, IPI with MDFI PMID:25416956; IPI with MDFI PMID:32296183; IPI with CHMP4B PMID:33349255
